Organism: Homo sapiens
Source: miEAA, NPInter precursor

microRNAs (3):
hsa-mir-206 hsa-mir-320a hsa-mir-421

microRNA set: GPD2
